Organism: Drosophila melanogaster
Source: Alliance of Genome Resources disease annotations
Evidence codes: IEA electronic annotation

Associated genes (2):
- Atpalpha (Na pump alpha subunit): implicated via orthology, IEA based on ATP1A3 (Hsa), atp1a3b (Dre)
- iPLA2-VIA (calcium-independent phospholipase A2 VIA): implicated via orthology, IEA based on PLA2G6 (Hsa)

Disease: dystonia 12
A dystonia that is characterized by asymmetric dystonia and parkinsonism with abrupt onset in young adulthood that has material basis in autosomal dominant inheritance of heterozygous mutation in the gene encoding the alpha-3 subunit of the N,K-ATPase (ATP1A3) on chromosome 19q13.
Identifier: DOID:0090056
Synonyms: DYT12; rapid-onset dystonia-parkinsonism; RDP; TASK-SPECIFIC MOVEMENT DISORDER
Parent terms: is a autosomal dominant disease; is a dystonia
